GO term: CAMKK-AMPK signaling cascade
Species: Candidozyma auris
Database: Gene Ontology annotations
Description: The series of molecular signals in which calmodulin-dependent protein kinase activity enabled by a CAMKK directly activates an AMPK. The cascade begins with calmodulin binding calcium which in turn binds CAMKK enabling its calmodulin-dependent protein kinase activity. The cascade ends with AMP-activated protein kinase activity.
Identifier: GO:0061762
Parent terms: is a calcium-mediated signaling
Aspect: biological process
Evidence codes: IEA electronic annotation

Genes annotated directly (1):
- B9J08_002060: acts upstream of or within, IEA
